Organism: Homo sapiens
Source: ChIP-Atlas target genes
Method: ChIP-seq peaks within 1 kb of the transcription start site, averaged over public experiments; at most 1,000 genes are listed

Genes ranked by mean peak score (1000):
GGT5, CEP192, NPHS1, PTP4A2, HRH2, DPF1, YWHAB, IL2RB, AGPAT3, LCK, PAX2, AGFG2, FBXO17, P3H3, EPHB1, ARFGEF2, B3GALNT2, CYP4F11, LRRC8B, CLSTN3, CACNA1C, FBRS, CHRNA7, FAM86B1, INKA2,
DDX20, ERICH6, PPFIBP2, BAG6, GPR158, NR2F2, NME1-NME2, NME1, EMX2, DNAJC21, SGCA, MATR3, USP32, TMEM91, TSLIG3C, MARVELD3, SPRY3, HEXB, AFTPH, LYSMD3, ZCWPW1, MEPCE, RBSN, SUFU, GJA5,
THOC3, MINK1, LCA5, TSC22D4, ETS2, TMT1B, TGIF2-RAB5IF, TGIF2, HPSE, ZNF790, ZNF345, STARD4, RTF2, TSHZ2, NUP188, DOLK, MICU1, EDC3, CUL1, MMUT, CENPQ, MSRB2, PRKAR1A, STX4, HADHB,
HADHA, TMEM161B, FAM117A, SLCO4C1, KAT6B, ZNF383, TFAP2A, GPAM, SPECC1, MACIR, CIC, EOLA1, AK3, ME1, CPN2, NUMBL, DRC8, CLPS, ITPR1, RARG, CHID1, BSPH1, TMEM52, GRPEL2, HDDC2,
LGALS14, LY6G6D, KCTD2, ATP5PD, SNAP29, PI4KA, ERG, POLR3G, MBLAC2, OGG1, C1orf21, RASA3, PPFIA3, C19orf73, TNIK, SDC3, SLC16A2, VEGFA, SSTR3, WFIKKN1, ITPR3, IQSEC1, TMEM39B, DLK2, USP11,
ZNF558, ITGB2, CNOT6L, CAMKK1, SNAPC2, RAB43, CNTROB, TRAPPC9, LGR6, UPF2, SIRT1, VANGL1, ZMYM6, RNF187, KCNJ4, POFUT4, LARP1, NAV2, REM2, GUK1, TRADD, FBXL8, ZNF557, CDK17, COMMD4,
ADCK5, SEC22C, NKTR, VWA7, TMEM18, ZNF529, ZNF382, RPS6KA2, EEF1A1, CCNI, ITSN1, CRYZL1, UAP1, ACTL6A, NRG2, LRFN2, RNF24, SYNCRIP, HSP90B1, NDEL1, SIX4, PANK2, EXOC6, CNIH3, PLAUR,
SAMD13, NADK2, ATP6V0A4, PDE1B, ALDH3A2, UACA, PAK4, LOC101927572, ALKBH6, PPP1R3F, PCNA, CDS2, IGBP1, LUZP1, ZFHX2, SYT7, DBNDD2, DTNA, VSTM2B, ODAD1, LOC100421372, HSPA14, CDNF, BRD3OS, SYNPO,
PHLDB1, ZNF260, MAPK15, NKIRAS2, DNAJC7, KCND1, PARS2, PRRC2B, OLFM2, TDRKH, DENND4A, DTD1, PTPN4, PAGR1, STYX, IGDCC4, GSDMA, RLF, COQ8B, CACTIN, RPP30, RC3H2, MEGF8, LOC102724594, U2AF1,
AHNAK, PLD1, EIF4A1, NACC1, CYLD, ST6GAL1, MARK1, SZT2, MED8, PSMC4, MUC1, ZNF423, NRL, DCAF11, STK32C, LRRC27, ARRB2, CACNB4, CSRNP2, AVPI1, ZCCHC3, SLC41A2, MRPL55, FYN, ZNF576,
IRGQ, FAM234A, MAPT, CHRNB4, CRTAC1, ZNF565, ZNF146, CLMN, CD300A, HEXIM1, CAND1, ZNF462, CREBL2, PDE4A, TMEM184B, SNX11, KCND3, ERRFI1, GSPT1, LRFN4, ZNF451, TMEM164, TMSB10, FAM120C, CA11,
ADSS1, SACK1B, PJA1, FBXO4, CNDP2, TIAM1, HARS2, HARS1, PALD1, CRTAM, SLC38A12, NAT9, R3HDM2, JRKL, CCDC82, HEPACAM, FAF1, ELMO2, C1QL2, LOXHD1, CSNK1G2, YY1AP1, PJA2, DAP3, YME1L1,
TADA3, ARPC4-TTLL3, ARPC4, TCF4, RAD52, NPEPPS, IPO11, MYADM, CDC42EP5, HMGA1, TMEM217, TBC1D22B, ARRDC2, FAM222B, SMG1, GPSM1, ASCC3, KCNK5, LARGE1, TPMT, KDM1B, SPG21, THRB, PRR14, AP2B1,
GABPA, ATP5PF, PRRT4, CRELD1, RPS6KA5, DGLUCY, SDC4, DIAPH1, G0S2, PRKAR2B, ATP2B1, ZFP69B, CCER2, FAM241B, TXNL4A, RBFA, HMGA2, SEC63, PARD6B, HOMEZ, SECISBP2L, KCTD1, PCBP2, ZNF292, USP27X,
YBX3, TDRD12, PTCH1, ORC4, MBD5, DYNLT2, GNPNAT1, ERMARD, PHKA1, TMEM87B, ATAD2, ZFP14, SVOP, GTF2H4, CCNT1, SNX8, TMEM131, UTP15, ANKRA2, HDAC6, HID1, HSPA8, TUBA1A, CDS1, MFN2,
KNOP1, CXADR, PKM, FIGNL1, MAFF, TLR5, KCNB1, BACH1, LYPD5, DDR1, UBE2Q1, DDI2, TBC1D2B, FAM3C, AIF1L, USP37, RHOBTB1, CNOT9, SEMA4F, CRYM, ARMH4, SLC60A1, CARNMT1, YTHDF2, WDR48,
SCN11A, NIPSNAP1, ZNF571, ZNF540, BRWD1, ZNF300, RRP7A, PTCH2, FUS, MOB2, CADM4, AK2, HACE1, ATP1A1, QSOX1, SAMM50, PGBD5, MIS18A, CATSPERG, RFC3, SRCAP, LOC730183, NOL7, TEDC1, ZSCAN20,
DNAJC27, PPME1, C2CD3, C22orf31, RAB8A, FNDC3A, INTS4, WWTR1, CFAP298-TCP10L, CFAP298, BAIAP2, HNRNPUL1, ARPC3, FBLN2, DCAF7, VAT1, TXLNA, CEP112, PPM1D, RRM2B, ARHGAP28, GCLM, TAMM41, NPAS1, DNAJC28,
PCSK1, LFNG, VTN, SARM1, NECAB2, AMD1, ZNF674, RAPGEF6, SLC36A4, OSBPL1A, MALT1, FRAT2, EPB41L3, DSC3, SSBP2, STARD9, SMAD1, FAM89A, CDK18, SNRPA, NCOA2, ACTMAP, AP3B1, CCDC59, NDFIP2,
EIF3CL, EIF3C, LRIG1, MRPL40, HIRA, ZFAND4, PPP1R1B, EPB41L1, EPN2, RBFOX2, METTL16, KBTBD7, ALMS1, RIMS4, PGM2, TDP2, DYRK1B, ACOT13, MPRIP, CASP2, APRT, MAP1S, FKBP5, BMI1, LOC389895,
SELENOW, SNX33, LMNA, NF1, TCF3, NHSL1, ATG101, AK4, MSRB3, PTBP2, PAF1, APC2, RGS3, GATA6, DCSTAMP, FBH1, ANKRD16, SAMTOR, BNIP2, KCTD3, LOC101928764, CZIB, BLOC1S2, ORAI1, FBXW8,
SEZ6L2, SEMA6A, MBD1, ASPHD1, ANKRD26, KCTD15, WDFY2, TBC1D5, SMG7, NUP214, COL14A1, PPARGC1A, CITED1, TMBIM6, OCLN, TBC1D10C, ZNF687, NUCB2, CNTRL, C5, EDC4, PIK3AP1, MAFB, CTXND2, ATP5PO,
SMURF1, MET, TFAM, YWHAZ, SYT2, WNT7A, SLCO2A1, POLG, NREP, MPC1, FLOT1, MNT, ARF3, ZBTB16, KCTD9, CDCA2, PINX1, PAXBP1, BBLN, AEBP2, SMPD1, RNF227, GNAQ, SH3GL3, SMIM14,
DLGAP3, TMPRSS9, ZNF584, MOB3A, IZUMO4, CARM1, POLD1, KRT9, CCDC57, SPATA24, SEPTIN11, MLYCD, ZNF3, NKX2-5, HSD17B6, SHISA7, GPATCH8, CASC3, RRP1, ATXN7L2, SLC9A8, TPT1, RIMKLB, PTGES, ABI1,
CAPN7, RPL7A, MED22, MDM4, IFNAR1, FNDC11, ZBTB33, DDX3X, CCDC106, UBL4A, TTC3, PIGP, MSLN, RNF145, SYNJ1, SLC35B3, AFF4, GPN3, FAM216A, GADD45A, PHF23, TEAD4, KCNJ6, FAM174C, CYFIP2,
SERTAD2, TIMP1, RPRML, RGCC, PPP1R11, GPR37, OBSL1, INHA, AMN1, ZNF771, THAP12, GVQW3, SETD4, PPIP5K1, PARVG, HIC1, ABCD3, SPN, PGLS, FAM13A, RERE, PYCR2, S100A10, C21orf91, SH2D4A,
SCN3B, COL13A1, CAMSAP1, NUDT3, CMBL, SLC25A37, SH3BP5, ZSCAN5A, SLC22A23, EEPD1, COP1, ASXL1, RAD54L2, SLF2, UBA52, EIF4G1, STX6, MCRIP1, DSTYK, ARRDC4, ACTN4, TMCC2, RIC8B, HOXB4, ARHGAP19,
GM2A, ANTKMT, AQP6, ARID1B, ADAR, MPP1, SULT1A2, WDR27, C6orf120, SLFN11, FGF1, AURKAIP1, IREB2, TCF19, KCNAB2, CCHCR1, MOXD1, NUP155, HHEX, CRYBB3, AHCYL1, ZNF8, RAB11FIP4, PRDM12, GTPBP10,
CCDC91, SOX9, RAB7B, MCOLN3, ZNF285, TUBA1C, RNF217, C6orf118, ARAP3, BRIX1, ERAP1, COX5B, CYP4F22, CTTNBP2, STAT6, LENG8, ZNF484, TNRC6B, SZRD1, SLC30A7, RSU1, HMGCS1, EXTL2, GANAB, DYRK3,
TCF7L2, NDUFB3, MC5R, HYCC2, TIMM17A, RAP1A, KCTD5, SYDE2, FAAH, TNPO1, GSK3B, BZW2, ANKMY2, ADGRG1, SPPL3, GLO1, CNIH4, TBC1D30, SERTAD1, DGKH, CCDC34, PDHA1, OSBPL2, CYB5R3, DDX50,
TSN, ETV4, ZNF239, TBC1D22A, KMT5C, FBXO27, EIF4G2, IQSEC3, NOLC1, CCDC97, HLCS, CACUL1, ATXN2L, ANP32E, SIVA1, SGCG, NUF2, NKRF, NEIL2, SGK3, LOC730098, ETHE1, CREBRF, TAGLN2, SLC6A15,
PDXDC1, FRMD4A, ZSCAN22, RAD50, HOXD1, PYGO2, MAPK1, MAP3K10, LOC101928120, ICE1, CENPW, SNCAIP, KLHDC10, CRTC1, ADD3, PDZD4, DVL2, TMEM181, ISCA1, MTMR7, LRRC3, HECTD2, GOLIM4, C10orf67, PWP2,
NCDN, LOC102724159, KIAA0319L, FGFR1, PLD6, NACAD, PLEC, NFKBID, ARHGAP20, C2orf42, PMEPA1, FOXG1, LMLN, DRC9, RNF111, KRT13, DDX59, ESYT2, SYNGR4, MMP15, ZNF33A, PRR19, PKIA, PAFAH1B3, EGLN1,
SUPT3H, COL5A3, HSD17B4, MEF2D, RAB36, ETV3, AP1S1, MRNIP, SLC4A2, CDK4, SKIDA1, NYAP1, MAVS, MAN1A2, DPY19L2, CNNM1, ABHD2, NUCKS1, IFT27, ZNF546, CASP9, ACADM, STAT1, HEY1, ZNF432,
ZNF181, MCM7, GNS, AP4M1, ITGA4, EFHD1, NPM3, GAN, TSHZ3, ARPC2, PDYN, DNM1L, ZSWIM6, PWWP2A, ENO2, TNFRSF1A, SSBP1, CBR1, TPBGL, DNAH14, ZNF133, TBC1D12, PDCD11, LRRIQ3, FPGT-TNNI3K,
FPGT, ATP5MK, NCKAP5L, DCLK1, TLK1, SRRD, HPS4, LIPA, FCHSD2, EXOC2, DNALI1, TMPO, PRKCI, PPP1R18, NIBAN1, HS6ST1, PLA2G15, PCOTH, MIPEP, SYNE3, PPM1B, MAD2L2, MANF, DNAJC18, ZNF280C,
STRADA, BASP1, ATN1, PCNT, C21orf58, CD2BP2, MED9, CRTC2, ABR, TRIM9, MAP3K3, RAB6B, NSD3, UBA2, NHSL2, NDUFB6, ZNF697, SIRT5, RFX5, PDK2, MEIS3, EHBP1, ZDHHC12, TMEM208, FBXL9P,
SP1, CDC73, VASP, PKD1, PEF1, LRRC37A3, DRG2, TBC1D8B, HNRNPL, RUMY1, GLYCTK, ACOT2, UBXN1, SERPINE1, CEP83, ALOX5, RAVER1, HIBADH, STS, PUDP, CHRM1, SELENOF, SCO2, IQCC, INSIG2,
HS2ST1, SDHAF1, PDIA4, NCAPH2, LMF2, FGF17, TRDMT1, SFXN2, NDUFV3, ARL3, RBBP9, PAN3, LRRC75B, KAT7, POLA1, TRAPPC3, SHTN1, MAP7D1, SUPT5H, RCOR3, DHX15, PLBD2, KRT14, CARMIL1, TUSC3,
TIPARP, SLC25A32, RTN4R, DCAF13, BCORL1, NFIB, ATP2B4, UTP4, DERPC, CHTF8, RFX3, HMGCR, NLGN1, DNAJC2, BRWD3, TMEM245, LBH, SP8, ADGRL2, MLF1, B3GAT2, NRGN, PALS2, CLIC4, PDP1

Factor: EGR2 (early growth response 2)
